Organism: Homo sapiens
Source: Rat Genome Database disease ontology annotations
Evidence codes: IAGP association of genotype and phenotype

Genes annotated directly (6):
- CHD7 (chromodomain helicase DNA binding protein 7): IAGP from ClinVar; IAGP from ClinVar PMID:15300250; IAGP from ClinVar PMID:16400610; 1 more
- FGFR2 (fibroblast growth factor receptor 2): IAGP from ClinVar PMID:10067911
- FGFR3 (fibroblast growth factor receptor 3): IAGP from ClinVar PMID:10053006
- FOXP1 (forkhead box P1): IAGP from ClinVar PMID:25741868
- SLC12A2 (solute carrier family 12 member 2): IAGP from ClinVar PMID:25741868
- STRIP1 (striatin interacting protein 1): IAGP from ClinVar PMID:25741868

Further genes annotated to more specific terms (4):
TXNL4A, PTPN14, KMT2D, SMCHD1

Disease: choanal atresia
A congenital abnormality that is characterized by a blocked CHOANAE, the opening between the nose and the NASOPHARYNX. Blockage can be unilateral or bilateral; bony or membranous.
Identifier: DOID:9574
Synonyms: atresia of nares; choanal atresias; imperforate nares
Parent terms: is a nasal cavity disease; is a Respiratory System Abnormalities
Child terms with annotated genes: Burn-McKeown syndrome (1); BRANCHIAL ARCH ABNORMALITIES, CHOANAL ATRESIA, ATHELIA, HEARING LOSS, AND HYPOTHYROIDISM SYNDROME (1); Choanal Atresia and Lymphedema (1); Arhinia, Choanal Atresia, and Microphthalmia (1)
